Organism: Caenorhabditis elegans
Source: Gene Ontology annotations
Aspect: biological process
Evidence codes: IBA biological aspect of ancestor; IEA electronic annotation

Genes annotated directly (4):
- mboa-1 (O-acyltransferase): involved in, IBA
- hosl-1 (Hormone-sensitive lipase): involved in, IEA
- daf-36: involved in, IEA
- Y62E10A.6 (NADPH:adrenodoxin oxidoreductase, mitochondrial): involved in, IEA

Further genes annotated to more specific terms (5):
- dhcr-24 (Delta(24)-sterol reductase;Delta(24)-sterol reductase homolog dhcr-24)
- dhcr-7 (7-dehydrocholesterol reductase)
- F32D8.13 (Phosphomevalonate kinase)
- mvk-1 (GHMP kinase C-terminal domain-containing protein)
- Y48B6A.13 (Diphosphomevalonate decarboxylase)

GO term: cholesterol metabolic process
The chemical reactions and pathways involving cholesterol, cholest-5-en-3 beta-ol, the principal sterol of vertebrates and the precursor of many steroids, including bile acids and steroid hormones. It is a component of the plasma membrane lipid bilayer and of plasma lipoproteins and can be found in all animal tissues.
Identifier: GO:0008203
Synonyms: cholesterol metabolism
Parent terms: is a sterol metabolic process; is a secondary alcohol metabolic process
Child terms with annotated genes: cholesterol biosynthetic process (5)
